Organism: Saccharomyces cerevisiae S288C
Source: Saccharomyces Genome Database phenotype annotations

Genes whose perturbation gives this phenotype (126):
- HFI1 (Hfi1p): null, homozygous diploid, competitive growth, 2-fold or greater sensitivity to formamide treatment based on a fitness defect (FD) score significan PMID:34127714
- CIN2 (GTPase-activating protein CIN2): null, homozygous diploid, competitive growth, 2-fold or greater sensitivity to formamide treatment based on a fitness defect (FD) score significan PMID:34127714
- RSC2 (Rsc2p): null, homozygous diploid, competitive growth, 2-fold or greater sensitivity to formamide treatment based on a fitness defect (FD) score significan PMID:34127714
- THO2 (Tho2p): null, homozygous diploid, competitive growth, 2-fold or greater sensitivity to formamide treatment based on a fitness defect (FD) score significan PMID:34127714
- NPL6 (Npl6p): null, homozygous diploid, competitive growth, 2-fold or greater sensitivity to formamide treatment based on a fitness defect (FD) score significan PMID:34127714
- YPT6 (Rab family GTPase YPT6): null, homozygous diploid, competitive growth, 2-fold or greater sensitivity to formamide treatment based on a fitness defect (FD) score significan PMID:34127714
- RPB9 (DNA-directed RNA polymerase II core subunit RPB9): null, classical genetics PMID:12395202; null, classical genetics, elevated temperature (37°C) PMID:18408053
- END3 (End3p): null, homozygous diploid, competitive growth, 2-fold or greater sensitivity to formamide treatment based on a fitness defect (FD) score significan PMID:34127714
- STP22 (ubiquitin-binding ESCRT-I subunit protein STP22): null, homozygous diploid, competitive growth, 2-fold or greater sensitivity to formamide treatment based on a fitness defect (FD) score significan PMID:34127714
- YDL041W: null, homozygous diploid, competitive growth, 2-fold or greater sensitivity to formamide treatment based on a fitness defect (FD) score significan PMID:34127714
- DUO1 (Duo1p): reduction of function, classical genetics PMID:23275890
- SOH1 (mediator complex subunit SOH1): null, homozygous diploid, competitive growth, 2-fold or greater sensitivity to formamide treatment based on a fitness defect (FD) score significan PMID:34127714
- AAT2 (aspartate transaminase AAT2): null, homozygous diploid, competitive growth, 2-fold or greater sensitivity to formamide treatment based on a fitness defect (FD) score significan PMID:34127714
- VPS25 (ESCRT-II subunit protein VPS25): null, homozygous diploid, competitive growth, 2-fold or greater sensitivity to formamide treatment based on a fitness defect (FD) score significan PMID:34127714
- SPP1 (Spp1p): null, classical genetics PMID:11752412
- SHP1 (protein phosphatase regulator SHP1): reduction of function, classical genetics PMID:23275890
- RRP6 (exosome nuclease subunit RRP6): null, homozygous diploid, competitive growth, 2-fold or greater sensitivity to formamide treatment based on a fitness defect (FD) score significan PMID:34127714
- YNL296W: null, homozygous diploid, competitive growth, 2-fold or greater sensitivity to formamide treatment based on a fitness defect (FD) score significan PMID:34127714
- GGC1 (Ggc1p): null, homozygous diploid, competitive growth, 2-fold or greater sensitivity to formamide treatment based on a fitness defect (FD) score significan PMID:34127714
- CCS1 (copper chaperone CCS1): null, homozygous diploid, competitive growth, 2-fold or greater sensitivity to formamide treatment based on a fitness defect (FD) score significan PMID:34127714
- SIN4 (Sin4p): null, homozygous diploid, competitive growth, 2-fold or greater sensitivity to formamide treatment based on a fitness defect (FD) score significan PMID:34127714
- LSM1 (Lsm1p): null, homozygous diploid, competitive growth, 2-fold or greater sensitivity to formamide treatment based on a fitness defect (FD) score significan PMID:34127714
- SNF4 (AMP-activated serine/threonine-protein kinase regulatory subunit SNF4): null, homozygous diploid, competitive growth, 2-fold or greater sensitivity to formamide treatment based on a fitness defect (FD) score significan PMID:34127714
- VPS36 (ESCRT-II subunit protein VPS36): null, homozygous diploid, competitive growth, 2-fold or greater sensitivity to formamide treatment based on a fitness defect (FD) score significan PMID:34127714
- GAL11 (Gal11p): null, homozygous diploid, competitive growth, 2-fold or greater sensitivity to formamide treatment based on a fitness defect (FD) score significan PMID:34127714
- CDC10 (septin CDC10): null, homozygous diploid, competitive growth, 2-fold or greater sensitivity to formamide treatment based on a fitness defect (FD) score significan PMID:34127714
- MFT1 (Mft1p): null, homozygous diploid, competitive growth, 2-fold or greater sensitivity to formamide treatment based on a fitness defect (FD) score significan PMID:34127714
- ARG3 (ornithine carbamoyltransferase): null, homozygous diploid, competitive growth, 2-fold or greater sensitivity to formamide treatment based on a fitness defect (FD) score significan PMID:34127714
- LEA1 (U2 snRNP complex subunit LEA1): null, homozygous diploid, competitive growth, 2-fold or greater sensitivity to formamide treatment based on a fitness defect (FD) score significan PMID:34127714
- GCN4 (amino acid starvation-responsive transcription factor GCN4): null, homozygous diploid, competitive growth, 2-fold or greater sensitivity to formamide treatment based on a fitness defect (FD) score significan PMID:34127714
- VPS61 (Dubious open reading frame; unlikely to encode a functional protein, based on available experimental and comparative sequence data; not conserved in closely related Saccharomyces species; 4% of ORF overlaps the verified gene RGP1; deletion causes a vacuolar protein sorting defect): null, homozygous diploid, competitive growth, 2-fold or greater sensitivity to formamide treatment based on a fitness defect (FD) score significan PMID:34127714
- PGD1 (Pgd1p): null, homozygous diploid, competitive growth, 2-fold or greater sensitivity to formamide treatment based on a fitness defect (FD) score significan PMID:34127714
- ATP2 (F1F0 ATP synthase subunit beta): null, homozygous diploid, competitive growth, 2-fold or greater sensitivity to formamide treatment based on a fitness defect (FD) score significan PMID:34127714
- CIN1 (Cin1p): null, homozygous diploid, competitive growth, 2-fold or greater sensitivity to formamide treatment based on a fitness defect (FD) score significan PMID:34127714
- MTM1 (Mtm1p): null, homozygous diploid, competitive growth, 2-fold or greater sensitivity to formamide treatment based on a fitness defect (FD) score significan PMID:34127714
- URE2 (glutathione peroxidase): null, homozygous diploid, competitive growth, 2-fold or greater sensitivity to formamide treatment based on a fitness defect (FD) score significan PMID:34127714
- RGP1 (Rgp1p): null, homozygous diploid, competitive growth, 2-fold or greater sensitivity to formamide treatment based on a fitness defect (FD) score significan PMID:34127714
- VAM3 (SNAP receptor VAM3): null, homozygous diploid, competitive growth, 2-fold or greater sensitivity to formamide treatment based on a fitness defect (FD) score significan PMID:34127714
- IPL1 (aurora kinase): reduction of function, classical genetics, permissive temperature (24°C) PMID:23275890
- GAL80 (transcription regulator GAL80): null, homozygous diploid, competitive growth, 2-fold or greater sensitivity to formamide treatment based on a fitness defect (FD) score significan PMID:34127714
- CDC26 (anaphase promoting complex subunit CDC26): null, homozygous diploid, competitive growth, 2-fold or greater sensitivity to formamide treatment based on a fitness defect (FD) score significan PMID:34127714
- PFK1 (6-phosphofructokinase subunit alpha): null, homozygous diploid, competitive growth, 2-fold or greater sensitivity to formamide treatment based on a fitness defect (FD) score significan PMID:34127714
- CBC2 (nuclear cap-binding protein subunit CBC2): null, homozygous diploid, competitive growth, 2-fold or greater sensitivity to formamide treatment based on a fitness defect (FD) score significan PMID:34127714
- ARO2 (bifunctional chorismate synthase/riboflavin reductase): null, homozygous diploid, competitive growth, 2-fold or greater sensitivity to formamide treatment based on a fitness defect (FD) score significan PMID:34127714
- ARP6 (Arp6p): null, homozygous diploid, competitive growth, 2-fold or greater sensitivity to formamide treatment based on a fitness defect (FD) score significan PMID:34127714
- RAS2 (Ras family GTPase RAS2): dominant negative, classical genetics PMID:9228053
- HHT2 (histone H3): conditional, classical genetics, permissive temperature (30°C), experiments were done in an hht1 hhf1 null mutant background to reveal hht2 mutant phenotypes PMID:25711831
- LIP5 (lipoate synthase): null, homozygous diploid, competitive growth, 2-fold or greater sensitivity to formamide treatment based on a fitness defect (FD) score significan PMID:34127714
- LRS4 (Lrs4p): null, homozygous diploid, competitive growth, 2-fold or greater sensitivity to formamide treatment based on a fitness defect (FD) score significan PMID:34127714
- CDC73 (Cdc73p): null, classical genetics PMID:12395202; null, homozygous diploid, competitive growth, 2-fold or greater sensitivity to formamide treatment based on a fitness defect (FD) score significan PMID:34127714
- PEX32 (Pex32p): null, homozygous diploid, competitive growth, 2-fold or greater sensitivity to formamide treatment based on a fitness defect (FD) score significan PMID:34127714
- VPS4 (AAA family ATPase VPS4): null, homozygous diploid, competitive growth, 2-fold or greater sensitivity to formamide treatment based on a fitness defect (FD) score significan PMID:34127714
- SWR1 (chromatin-remodeling protein SWR1): null, homozygous diploid, competitive growth, 2-fold or greater sensitivity to formamide treatment based on a fitness defect (FD) score significan PMID:34127714
- SWD1 (COMPASS subunit protein SWD1): null, classical genetics PMID:11752412
- ARG1 (argininosuccinate synthase): null, homozygous diploid, competitive growth, 2-fold or greater sensitivity to formamide treatment based on a fitness defect (FD) score significan PMID:34127714
- YER068C-A: null, homozygous diploid, competitive growth, 2-fold or greater sensitivity to formamide treatment based on a fitness defect (FD) score significan PMID:34127714
- SWC5 (Swc5p): null, homozygous diploid, competitive growth, 2-fold or greater sensitivity to formamide treatment based on a fitness defect (FD) score significan PMID:34127714
- YPK1 (serine/threonine protein kinase YPK1): null, homozygous diploid, competitive growth, 2-fold or greater sensitivity to formamide treatment based on a fitness defect (FD) score significan PMID:34127714
- CSE2 (Cse2p): null, homozygous diploid, competitive growth, 2-fold or greater sensitivity to formamide treatment based on a fitness defect (FD) score significan PMID:34127714
- FPS1 (Fps1p): null, homozygous diploid, competitive growth, 2-fold or greater sensitivity to formamide treatment based on a fitness defect (FD) score significan PMID:34127714
- VPS71 (Vps71p): null, homozygous diploid, competitive growth, 2-fold or greater sensitivity to formamide treatment based on a fitness defect (FD) score significan PMID:34127714
- VPS28 (ESCRT-I subunit protein VPS28): null, homozygous diploid, competitive growth, 2-fold or greater sensitivity to formamide treatment based on a fitness defect (FD) score significan PMID:34127714
- BEM4 (Bem4p): null, homozygous diploid, competitive growth, 2-fold or greater sensitivity to formamide treatment based on a fitness defect (FD) score significan PMID:34127714
- HTL1 (Htl1p): null, homozygous diploid, competitive growth, 2-fold or greater sensitivity to formamide treatment based on a fitness defect (FD) score significan PMID:34127714
- CPA2 (carbamoyl-phosphate synthase (glutamine-hydrolyzing) CPA2): null, homozygous diploid, competitive growth, 2-fold or greater sensitivity to formamide treatment based on a fitness defect (FD) score significan PMID:34127714
- VPS65 (Dubious open reading frame; unlikely to encode a functional protein, based on available experimental and comparative sequence data; not conserved in closely related Saccharomyces species; 75% of ORF overlaps the verified gene SFH1; deletion causes a vacuolar protein sorting defect and blocks anaerobic growth): null, homozygous diploid, competitive growth, 2-fold or greater sensitivity to formamide treatment based on a fitness defect (FD) score significan PMID:34127714
- COG8 (Golgi transport complex subunit COG8): null, homozygous diploid, competitive growth, 2-fold or greater sensitivity to formamide treatment based on a fitness defect (FD) score significan PMID:34127714
- SDS22 (type 1 protein phosphatase-activating protein SDS22): reduction of function, classical genetics, elevated temperature (37°C) PMID:23275890
- BRE2 (Bre2p): null, classical genetics PMID:11752412; null, classical genetics PMID:20118203
- SNF7 (ESCRT-III subunit protein SNF7): null, homozygous diploid, competitive growth, 2-fold or greater sensitivity to formamide treatment based on a fitness defect (FD) score significan PMID:34127714
- SRB2 (Srb2p): null, homozygous diploid, competitive growth, 2-fold or greater sensitivity to formamide treatment based on a fitness defect (FD) score significan PMID:34127714
- EDE1 (Ede1p): null, homozygous diploid, competitive growth, 2-fold or greater sensitivity to formamide treatment based on a fitness defect (FD) score significan PMID:34127714
- YAF9 (YEATS domain-containing protein YAF9): null, homozygous diploid, competitive growth, 2-fold or greater sensitivity to formamide treatment based on a fitness defect (FD) score significan PMID:34127714
- YBL100C: null, homozygous diploid, competitive growth, 2-fold or greater sensitivity to formamide treatment based on a fitness defect (FD) score significan PMID:34127714
- CPA1 (carbamoyl-phosphate synthase (glutamine-hydrolyzing) CPA1): null, homozygous diploid, competitive growth, 2-fold or greater sensitivity to formamide treatment based on a fitness defect (FD) score significan PMID:34127714
- SPT4 (transcription elongation factor SPT4): null, homozygous diploid, competitive growth, 2-fold or greater sensitivity to formamide treatment based on a fitness defect (FD) score significan PMID:34127714
- SWD3 (Swd3p): null, classical genetics PMID:11752412
- NKP2 (Nkp2p): null, homozygous diploid, competitive growth, 2-fold or greater sensitivity to formamide treatment based on a fitness defect (FD) score significan PMID:34127714
- GCR2 (Gcr2p): null, homozygous diploid, competitive growth, 2-fold or greater sensitivity to formamide treatment based on a fitness defect (FD) score significan PMID:34127714
- RTR1 (RNA polymerase II subunit B1 CTD phosphatase RTR1): conditional, classical genetics, elevated temperature (37°C) PMID:18408053
- AMD1 (AMP deaminase): null, homozygous diploid, competitive growth, 2-fold or greater sensitivity to formamide treatment based on a fitness defect (FD) score significan PMID:34127714
- YME1 (i-AAA protease YME1): null, homozygous diploid, competitive growth, 2-fold or greater sensitivity to formamide treatment based on a fitness defect (FD) score significan PMID:34127714
- PAF1 (Paf1p): null, classical genetics PMID:12395202; null, homozygous diploid, competitive growth, 2-fold or greater sensitivity to formamide treatment based on a fitness defect (FD) score significan PMID:34127714
- SUB1 (chromatin-binding transcription coactivator SUB1): null, homozygous diploid, competitive growth, 2-fold or greater sensitivity to formamide treatment based on a fitness defect (FD) score significan PMID:34127714
- BUR2 (Bur2p): null, homozygous diploid, competitive growth, 2-fold or greater sensitivity to formamide treatment based on a fitness defect (FD) score significan PMID:34127714
- SWC3 (Swc3p): null, homozygous diploid, competitive growth, 2-fold or greater sensitivity to formamide treatment based on a fitness defect (FD) score significan PMID:34127714
- YLR358C (uncharacterized protein): null, homozygous diploid, competitive growth, 2-fold or greater sensitivity to formamide treatment based on a fitness defect (FD) score significan PMID:34127714
- DOA4 (ubiquitin-specific protease DOA4): null, homozygous diploid, competitive growth, 2-fold or greater sensitivity to formamide treatment based on a fitness defect (FD) score significan PMID:34127714
- CSM1 (Csm1p): null, homozygous diploid, competitive growth, 2-fold or greater sensitivity to formamide treatment based on a fitness defect (FD) score significan PMID:34127714
- VPS20 (ESCRT-III subunit protein VPS20): null, homozygous diploid, competitive growth, 2-fold or greater sensitivity to formamide treatment based on a fitness defect (FD) score significan PMID:34127714
- COG1 (Golgi transport complex subunit COG1): null, homozygous diploid, competitive growth, 2-fold or greater sensitivity to formamide treatment based on a fitness defect (FD) score significan PMID:34127714
- FYV7 (Fyv7p): null, homozygous diploid, competitive growth, 2-fold or greater sensitivity to formamide treatment based on a fitness defect (FD) score significan PMID:34127714
- SGV1 (cyclin-dependent serine/threonine protein kinase SGV1): reduction of function, classical genetics, mild sensitivity PMID:12972617
- AIM26 (Aim26p): null, homozygous diploid, competitive growth, 2-fold or greater sensitivity to formamide treatment based on a fitness defect (FD) score significan PMID:34127714
- TSR3 (ribosome biogenesis protein TSR3): null, homozygous diploid, competitive growth, 2-fold or greater sensitivity to formamide treatment based on a fitness defect (FD) score significan PMID:34127714
- FYV4 (mitochondrial 37S ribosomal protein mS41 FYV4): null, homozygous diploid, competitive growth, 2-fold or greater sensitivity to formamide treatment based on a fitness defect (FD) score significan PMID:34127714
- DHH1 (DExD/H-box ATP-dependent RNA helicase DHH1): null, homozygous diploid, competitive growth, 2-fold or greater sensitivity to formamide treatment based on a fitness defect (FD) score significan PMID:34127714
- ECM2 (Pre-mRNA-splicing factor ECM2): null, homozygous diploid, competitive growth, 2-fold or greater sensitivity to formamide treatment based on a fitness defect (FD) score significan PMID:34127714
- SET1 (histone methyltransferase SET1): null, classical genetics PMID:11752412
- SRB5 (Srb5p): null, classical genetics PMID:12395202
- BTS1 (farnesyltranstransferase): null, homozygous diploid, competitive growth, 2-fold or greater sensitivity to formamide treatment based on a fitness defect (FD) score significan PMID:34127714
- ELO3 (fatty acid elongase ELO3): null, homozygous diploid, competitive growth, 2-fold or greater sensitivity to formamide treatment based on a fitness defect (FD) score significan PMID:34127714
- SNF8 (ESCRT-II subunit protein SNF8): null, homozygous diploid, competitive growth, 2-fold or greater sensitivity to formamide treatment based on a fitness defect (FD) score significan PMID:34127714
- SOD1 (superoxide dismutase SOD1): null, homozygous diploid, competitive growth, 2-fold or greater sensitivity to formamide treatment based on a fitness defect (FD) score significan PMID:34127714
- YGR064W: null, homozygous diploid, competitive growth, 2-fold or greater sensitivity to formamide treatment based on a fitness defect (FD) score significan PMID:34127714
- PAT1 (deadenylation-dependent mRNA-decapping factor PAT1): null, homozygous diploid, competitive growth, 2-fold or greater sensitivity to formamide treatment based on a fitness defect (FD) score significan PMID:34127714
- HTZ1 (histone H2AZ): null, homozygous diploid, competitive growth, 2-fold or greater sensitivity to formamide treatment based on a fitness defect (FD) score significan PMID:34127714
- SWI4 (SBF complex DNA-binding subunit SWI4): null, homozygous diploid, competitive growth, 2-fold or greater sensitivity to formamide treatment based on a fitness defect (FD) score significan PMID:34127714
- GLC7 (type 1 serine/threonine-protein phosphatase catalytic subunit GLC7): reduction of function, classical genetics PMID:23275890
- HPR1 (Hpr1p): null, classical genetics PMID:12395202
- ATP1 (F1F0 ATP synthase subunit alpha): null, homozygous diploid, competitive growth, 2-fold or greater sensitivity to formamide treatment based on a fitness defect (FD) score significan PMID:34127714
- RSC30 (Rsc30p): null, classical genetics, slow growth in the presence of formamide PMID:11336698
- RTF1 (RNA polymerase-associated protein): null, classical genetics PMID:12395202
- HFM1 (DNA helicase): null, homozygous diploid, competitive growth, 2-fold or greater sensitivity to formamide treatment based on a fitness defect (FD) score significan PMID:34127714
- YOR302W (uncharacterized protein): null, homozygous diploid, competitive growth, 2-fold or greater sensitivity to formamide treatment based on a fitness defect (FD) score significan PMID:34127714
- ALF1 (Alf1p): null, homozygous diploid, competitive growth, 2-fold or greater sensitivity to formamide treatment based on a fitness defect (FD) score significan PMID:34127714
- RAD6 (E2 ubiquitin-conjugating protein RAD6): null, classical genetics PMID:36162503; reduction of function, classical genetics PMID:36162503
- POL32 (DNA polymerase delta subunit POL32): null, homozygous diploid, competitive growth, 2-fold or greater sensitivity to formamide treatment based on a fitness defect (FD) score significan PMID:34127714
- VPS63 (Vps63p): null, homozygous diploid, competitive growth, 2-fold or greater sensitivity to formamide treatment based on a fitness defect (FD) score significan PMID:34127714
- CTR9 (Ctr9p): null, classical genetics PMID:12395202
- ORT1 (Ort1p): null, homozygous diploid, competitive growth, 2-fold or greater sensitivity to formamide treatment based on a fitness defect (FD) score significan PMID:34127714
- RRP4 (exosome non-catalytic core subunit RRP4): reduction of function, classical genetics, decreased resistance to formamide, a chemical that alters RNA metabolism PMID:36861343
- CCR4 (CCR4-NOT core exoribonuclease subunit CCR4): null, classical genetics PMID:12395202
- SWI6 (transcriptional regulator SWI6): null, homozygous diploid, competitive growth, 2-fold or greater sensitivity to formamide treatment based on a fitness defect (FD) score significan PMID:34127714
- SDC1 (Sdc1p): null, classical genetics PMID:11752412
- CYS4 (cystathionine beta-synthase CYS4): null, homozygous diploid, competitive growth, 2-fold or greater sensitivity to formamide treatment based on a fitness defect (FD) score significan PMID:34127714

Phenotype: resistance to chemicals: decreased (formamide)
Parent terms: is a resistance to chemicals: decreased
